# PMC6237046-11658 2018 120 MOESM3 ESM.xlsx-Sheet1-Table 2 Down Regulated DEGs Of GSE70604 Associated Study

Organism: Homo sapiens
Source: Enrichr library Rummagene signatures
Set type: gene sets mined from supplementary tables of open-access papers
Resource: https://rummagene.com/

Labelled down (710):
ABCG8, ABRA, ABRAXAS1, ACADSB, ACAP1, ACD, ACHE, ACSM5, ACY3, ADAM19, ADAM28, ADAM30, ADARB1, ADGRB3, ADGRG2, ADGRG5, ADH1A, ADH1B, ADH1C, ADORA2A, ADRB3, AGMAT, AHCYL2, AIFM3, AIP,
AKAP17A, AKAP17BP, ALPK2, AMY1A, AMY1B, AMY1C, AMY2A, AMY2B, ANGPTL6, ANKRD44, ANKRD55, ANXA6, AP1S2, AP4E1, ARGLU1, ARHGAP1, ARHGAP15, ARHGAP17, ARHGAP25, ARHGAP4, ARHGAP45, ARHGAP9, ARHGDIB, ARHGEF1, ARHGEF38,
ARHGEF6, ASB14, ASB17, ATF7IP2, ATM, ATP1A2, ATP2A3, ATP8A1, B3GALT2, B4GAT1, BACH2, BANK1, BCL7A, BCLAF3, BEND5, BIRC3, BLNK, BRIP1, BTK, BTLA, C7, CACNA1I, CACNA2D3, CADM3, CAPN6,
CARD11, CATSPERB, CBX7, CCDC50, CCDC69, CCDC88B, CCL19, CCL21, CCND3, CCNG2, CCNI, CCR7, CD180, CD19, CD1D, CD2, CD200, CD209, CD22, CD226, CD244, CD247, CD28, CD37, CD3D,
CD3E, CD3G, CD40, CD40LG, CD48, CD5, CD52, CD53, CD6, CD7, CD72, CD74, CD79A, CD79B, CD83, CDKL3, CDKN1B, CDKN2C, CEACAM21, CEP350, CFAP300, CFL2, CHGB, CHMP7, CHRNB2,
CIC, CLASP2, CLCNKA, CLCNKB, CLEC10A, CLEC2D, CLEC4F, CLMN, CLU, CNGA3, CNOT7, CNTN2, CNTRL, CORO1A, CP, CR2, CREBRF, CRLF3, CRTC3, CRYGC, CRYM, CSK, CX3CR1, CXCL12, CXCR5,
CYB561A3, CYFIP2, CYLD, CYSLTR1, CYTH4, DACH1, DAPP1, DCK, DCLRE1C, DEDD, DEF6, DENND1C, DENND2D, DENND6A, DFFB, DGKA, DMRT3, DNAH1, DNAJB13, DNAJC6, DNASE1L3, DOCK10, DOCK11, DOCK8, DOK1,
DTD2, DTNB, DTX1, DYRK2, DZIP3, EAF2, EBF1, EBI3, ECD, EDEM1, EEIG1, EID3, EIF1B, EIF3G, ELL3, EMCN, ENPP2, EPHA3, EPM2AIP1, ERBIN, ERICH6, ERN1, EVI2A, EVL, EXOG,
EYA4, EZH1, F2RL3, FAM107B, FAM117A, FAM131A, FAM13B, FAM13C, FAM184A, FAM3B, FAM78A, FANCD2, FANCF, FBL, FCER2, FCHSD2, FCMR, FCRL1, FCRL2, FCRLA, FFAR3, FGD3, FGF5, FLI1, FLT3LG,
FNBP1, FNDC9, FOLH1, FOLH1B, FOXO1, FOXP1, FRZB, FSHB, FUCA1, FUT7, FXYD6, FXYD6P3, FYN, GABRB1, GALT, GAS2, GCGR, GCSAM, GGA2, GHRL, GIMAP1, GIMAP4, GIMAP5, GIMAP7, GLS2,
GLT1D1, GNG2, GOLGA4, GP1BA, GPA33, GPHB5, GPHRA, GPHRB, GPR137, GPR160, GPR18, GPR42, GPRASP1, GPSM3, GPX5, GRAP, GRAPL, GRK6, GSTM2, GSTT1, GTF2IRD2, GTF2IRD2B, HBA1, HBA2, HBB,
HBD, HBE1, HCLS1, HELLS, HHEX, HLA-DMB, HLA-DOB, HLA-DQA1, HLA-DQA2, HLA-DQB1, HLA-DQB2, HLA-DRA, HLCS, HMGB2, HNRNPD, HNRNPDL, HNRNPH1, HOXA2, HOXB2, HS1BP3, HSD17B11, HTR2C, HTR3A, HVCN1, ICAM2,
IDO2, IKZF1, IL10RA, IL11, IL12A, IL12RB1, IL16, IL17C, IL23A, IL2RB, IL2RG, IL33, IL3RA, IL4R, IL7, IL7R, ING3, INPP4B, INPP5D, INSM1, INTS6L, IPCEF1, IRAG2, IRF4, IRF8,
ITFG2, ITGA4, ITGAL, ITM2A, ITPR1, IYD, JAM2, JAML, KAT6A, KAT6B, KCNAB3, KDR, KIAA0825, KIRREL2, KLF12, KLF2, KLHDC1, KLHL11, KLHL3, KLHL6, KLRB1, KLRC2, KLRC4, KLRG1, KMO,
KRT39, KRT40, LALBA, LAMP3, LAT, LAT2, LBH, LCK, LCP2, LDHB, LEF1, LETM2, LGALS2, LIMD1, LIMD2, LIME1, LIN54, LIX1L, LRRC45, LRRN1, LRRN3, LTA, LTB, LY6G5B, LY9,
LYL1, LYZL6, MAD2L1BP, MAGEL2, MAL, MAP2K4, MAP3K14, MAP3K8, MAPRE2, MARCKSL1, MBNL1, MELTF, MEOX1, METTL21A, MGAT3, MOB1B, MOB3A, MOCS1, MPPED1, MRNIP, MS4A1, MSC, MYB, NAAA, NAP1L3,
NAPSA, NCF1, NCF1B, NCF1C, NCOA3, NEIL1, NFATC3, NFKB2, NFKBID, NHLH2, NIN, NKTR, NKX2-5, NLRP4, NMRK1, NOD1, NOP53, NOS1AP, NOSTRIN, NOX4, NPPA, NPR1, NPR2, NR5A1, NSL1,
NSMCE4A, NT5M, NUP43, NXPH1, OFD1, OR1L4, OR1L6, OR1Q1, OR52K1, OR52K2, OR5AP2, OR6K6, ORAI2, ORM1, ORM2, ORMDL3, OSBPL10, OXNAD1, OXSM, P2RX5, P2RY10, P2RY14, PAG1, PAQR8, PBXIP1,
PDE2A, PDE6G, PDE6H, PDE7A, PDGFRL, PDXP, PEX11G, PF4, PF4V1, PHTF2, PIAS4, PIDD1, PIK3C2B, PIK3IP1, PIM2, PIP4P2, PIP5K1B, PITPNC1, PIWIL1, PKIA, PLA2G2D, PLAC8, PLCG2, PLCL2, PLD4,
PLEKHA6, PLEKHB1, PLEKHF2, PLPP5, PLS1, PNISR, PNOC, PNRC2, POGLUT1, POLK, PPIL3, PPM1K, PPP2R5C, PRKCB, PRKCH, PRKCQ, PRPS2, PSD3, PSIP1, PSTPIP1, PTGDS, PTGER4, PTPN22, PTPN6, PTPN7,
PTPRC, PTPRCAP, PTPRN2, PVRIG, PXK, PYGM, QRSL1, RAC2, RAMP2, RAPGEF6, RASA2, RASGRP1, RASGRP2, RASSF2, RASSF5, RBBP4, RBM39, RCHY1, REL, RELT, REPIN1, REXO1, RFTN1, RGS13, RGS5,
RHOF, RHOH, RIPK1, RIPOR2, RNASE6, RNF125, RNF148, RNF166, RNF38, RNF44, RNPC3, RPL10A, RPL15, RPS10, RPS25, RSAD1, RUBCNL, RUNDC3B, S1PR1, SAC3D1, SACM1L, SAMSN1, SARAF, SATB1, SCIMP,
SEC23A, SEL1L3, SELENBP1, SELL, SEMA3E, SEMA4D, SENP7, SF3B1, SGCE, SH2B2, SH2D1A, SH3KBP1, SHISAL2A, SIPA1, SIRPB1, SIRPG, SIT1, SIX4, SKAP1, SLAMF1, SLC14A2, SLC15A2, SLC1A2, SLC22A17, SLC25A38,
SLC25A46, SLC26A8, SLC2A6, SLC40A1, SLC60A2, SLC6A5, SLCO5A1, SLITRK2, SMDT1, SMIM14, SNRPA, SNURF, SNX29, SNX29P2, SON, SP140, SP140L, SP3, SPARCL1, SPDYA, SPIB, SPIC, SPINK2, SPN, SPRYD4,
SRSF5, SS18L2, SSTR2, ST18, ST6GALNAC4, STAG3, STAMBPL1, STAP1, STAT4, STAT5B, STK33, STK4, STRA8, SUN2, SUPT20H, SUSD3, SYBU, SYK, TAAR8, TAF8, TBC1D10C, TBC1D4, TBCC, TCF21, TCF7,
TCL1A, TDRKH, TEC, TFB1M, TFDP1, TFDP3, TFPI2, THAP1, THAP11, TIMD4, TIPE2, TMC1, TMEM131L, TMEM163, TMEM204, TMEM243, TMEM268, TMEM42, TMEM71, TMTC1, TNF, TNFAIP8, TNFRSF10A, TNFRSF10B, TNFRSF10C,
TNFRSF10D, TOGARAM1, TOP2B, TOX, TRAF1, TRAF3IP3, TRAF5, TRAT1, TRIB2, TRIM52, TRIM9, TRMT1L, TRPV3, TSPAN32, TSPAN7, TTC13, TXK, UBA3, UBASH3A, UCP2, UGCG, ULBP1, ULBP2, ULBP3, VAMP2,
VAV1, VCAM1, VPREB3, VSIG1, VTN, WDR5B, WDR82, WNT16, ZBTB1, ZBTB37, ZCCHC7, ZFP14, ZHX3, ZNF107, ZNF160, ZNF208, ZNF217, ZNF239, ZNF347, ZNF486, ZNF506, ZNF641, ZNF665, ZNF679, ZNF703,
ZNF722, ZNF729, ZNF735, ZNF791, ZNF830, ZNF878, ZNF880, ZNF91, ZNF99, ZSCAN18

Study: PMC6237046, GSE70604
